Organism: Homo sapiens
Source: ChEA3, ARCHS4 co-expression library
Content: the 300 genes whose expression follows the factor's most closely across public RNA-seq samples

Co-expressed genes (300):
CCDC174 ABCB9 RPL17P43 TUT7 KRT8P34 YWHAZP8 CCDC12 TOMM20P4 ARHGAP15 TRABD2A EXOSC3P2 ZNF713 VDAC2P3 VPS4B SLFN12L RNF125 SNRK ZNF331 MRPS17P1 ZNF716 ADGRD2 SARAF ZNF430 ARF3 CATIP
IZUMO2 OR5B19P GPR65 CYLD B2M DEFA7P NR3C1 PTPRC ZNF665 UBE2Q2P2 OR4A49P HLA-L PABPN1 ANKRD44 HELB GTF2IP7 FGD5P1 IARS2P1 FLT3LG NPFFR1 KIR3DX1 KMT2E TCAF2 HDGF ZNF345
SPATA6L SIGLEC16 TRAF7 ST3GAL5 RAB8B CCR6 ZNF382 RPL29 CDKAL1 FRRS1 ZBTB8B NELFB MED17 RPL36AP29 INSL6 MOGAT3 OR7D2 RRN3P1 MT-CO3 EFCAB6 HLA-W FBXO38 PDE11A WFDC1 PCDHGA8
RBL1 CRLF3 AHCY NACC1 ZNF891 AP4S1 PHB1 ZNF264 BMAL1 ZNF141 SLC25A45 IGLC6 NPAP1 PCDHA9 CRBN EFCAB3 RORA LHFPL5 LRRC57 DAB2IP ZNF529 CFAP69 NFE2L1 BTBD2 U2AF2
COG1 MAZ SP100 OLA1P3 APBA3 MMP23A CEP112 INGX PRDX6 LINC00674 ZNF383 ZNF619 TIGD1 ASPA SLC30A2 NME2 BTG1 ETF1P2 OCEL1 CDC42BPB IZUMO1 FAM120AOS CD226 TCF23 ZNF707
HCAR1 LEPROTL1 SLFN5 PRPF19 PKD1L2 HTN1 TRIM73 SCAND1 P2RY10 LARP1 TSLIG3C REPIN1 SH2D6 TRBV5-8 MGAT4B SMIM31 TRIM28 ACOT11 NXNL2 BNIP3P28 TCEANC DFFB ETFBKMT ZYG11A TMEM266
NUCB1 FAM227A ZNF568 CA5B UBE2V1P11 AFG2A RCC2 SPRED3 ZNF257 SH3GLB2 ZNF431 RAB1B USP37 GVINP1 SLC52A1 DCAF5 HNRNPUL2 FOXL2NB N4BP2L2 BSG RNF149 CLUH FAM228B STK4 RPL8
TMEM105 MLLT1 AKAP13 HRH4 MORC3 RPL23AP53 ODCP DDX59 AKR1B15 AKAP1 RPL32P29 TRBV11-3 ZNF793 RHBG BTBD18 CABP4 CCDC200 ZNF17 MAP3K1 CCDC38 FAM32A LONRF2P2 GZMB RPL7P42 GALR1
CAPNS1 NR2F6 PIK3IP1 ARSG MTA1 NUTF2P7 PTPA ZNF101 TMEM192 HYKK MAML2 GNB1 CDC42SE2 RGCC LZTS2 GVQW1 C5AR2 ITK FCAR KCNJ5 EPC1 TRAF3IP3 ATN1 WHAMM TTLL12
DVL1 SFI1 TMEM52B ABHD18 EYS OR7A19P HSP90AB7P ZNF512B CYP27C1 CCDC122 RGPD5 POU5F2 CCDC169 LYSMD3 PPP5D1P NXPE3 TPH2 PTGES3L GRM6 PRKCSH ZNF100 PRSS40A TLCD2 VN1R28P ABCA9
PKMP5 EVI5 AP3D1 AKT1 INO80C ATAD2B CATSPERG RPL7A NHSL3 ATXN7L3 CGAS INF2 ZNF442 FADS6 PLEKHD1 SPDYE21 CCDC90B JPT2 NDUFB4P10 PGAP6 DUS1L CASP16P ZNF844 DYNLL2 SLC14A2
ZNF674 CHMP4B XRN1 AGPAT1 FBXL19 NUGGC E2F3P2 TPTE2P2 STPG1 ZBTB24 CNOT12 UPF1 MTO1 DDX5 ITPK1 SLC25A6 ZNF37BP AMD1P4 IRAK1BP1 STOML1 LRRD1 F11R MRPL12 MCUB AGO3

Transcription factor: ZNF699 (zinc finger protein 699)
